Organism: Mus musculus
Source: Alliance of Genome Resources disease annotations
Evidence codes: IEA electronic annotation

Associated genes (1):
- Nfkb2 (nuclear factor of kappa light polypeptide gene enhancer in B cells 2, p49/p100): implicated via orthology, IEA based on NFKB2 (Hsa)

Disease: common variable immunodeficiency 10
A common variable immunodeficiency that has material basis in heterozygous mutation in the NFKB2 gene on chromosome 10q24.
Identifier: DOID:0081152
Synonyms: common variable immunodeficiency with central adrenal insufficiency; CVID10; DAVID; deficit in anterior pituitary function and variable immunodeficiency; NFKB2-RELATED DISORDER
Parent terms: is a autosomal dominant disease; is a common variable immunodeficiency
